# positive regulation of nitric-oxide synthase activity

Organism: Mus musculus
Source: Gene Ontology annotations
Aspect: biological process
Evidence codes: IDA direct assay; IGI genetic interaction; IMP mutant phenotype; ISO sequence orthology; ISS sequence or structural similarity

Any process that activates or increases the activity of the enzyme nitric-oxide synthase.

Genes annotated directly (8):
- Akt1 (Akt serine/threonine kinase 1): involved in, ISO PMID:11425855
- Nos3 (nitric oxide synthase 3, endothelial cell): involved in, IDA PMID:23649519; ISO PMID:9188442
- Ddah1 (dimethylarginine dimethylaminohydrolase 1): involved in, IMP PMID:19917889; ISO PMID:14638548
- Lypla1 (lysophospholipase 1): involved in, IGI with Mir29b-1, Mir29b-2 PMID:35965413
- Nmt1 (N-myristoyltransferase 1): involved in, ISO PMID:7682550
- Zdhhc21 (zinc finger, DHHC domain containing 21): involved in, ISO PMID:16864653
- Esr1 (estrogen receptor 1 (alpha)): involved in, ISS; ISO
- Hsp90aa1 (heat shock protein 90, alpha (cytosolic), class A member 1): involved in, ISO PMID:11425855

Genes annotated directly: involved in, ISO (5):
Gch1 Kras Nod1 Ptk2b Tnf

Identifier: GO:0051000
Synonyms: nitric-oxide synthase activator; NOS activator; positive regulation of NOS activity; up regulation of nitric-oxide synthase activity; up-regulation of nitric-oxide synthase activity; upregulation of nitric-oxide synthase activity
Parent terms: is a regulation of nitric-oxide synthase activity; is a positive regulation of oxidoreductase activity
